Organism: Mus musculus
Source: miEAA, NPInter mature

microRNAs (2):
- mmu-miR-294-3p
- mmu-miR-760-3p

microRNA set: Elavl3
